notochord formation
Danio rerio, ZFIN single-gene phenotypes, by affected structure or process

The formation of the notochord from the chordamesoderm. The notochord is composed of large cells packed within a firm connective tissue sheath and is found in all chordates at the ventral surface of the neural tube. In vertebrates, the notochord contributes to the vertebral column.

Identifier: GO:0014028
Parent terms: is a anatomical structure formation involved in morphogenesis; part of nervous system development; part of notochord morphogenesis
Aspect: biological process

Genes whose perturbation gives this phenotype (11):
- col8a1a (collagen, type VIII, alpha 1a): (disrupted) col8a1a<m208/m208> ZDB-PUB-081203-22; (disrupted) WT + MO2-col8a1a ZDB-PUB-081203-22; (disrupted) WT + MO1-col8a1a ZDB-PUB-081203-22
- dharma (dharma): (disrupted) dharma<th211/th211> ZDB-PUB-970210-9
- doc: (disrupted) doc<tt258/tt258> ZDB-PUB-970210-9
- fbn3 (fibrillin 3): (disrupted) fbn3<gw1/gw1> (AB) ZDB-PUB-081001-6
- gpc4 (glypican 4): (disrupted) gpc4<fr6/+>; c161Tg ZDB-PUB-110603-16
- lamb1a (laminin subunit beta 1a): (disrupted) lamb1a<m189/m189> (AB) ZDB-PUB-020716-26; (disrupted) WT + MO1-lamb1a ZDB-PUB-020716-26
- lamc1 (laminin subunit gamma 1): (disrupted) lamc1<m466/m466> (AB) ZDB-PUB-020716-26; (disrupted) WT + MO2-lamc1 + MO3-lamc1 ZDB-PUB-020716-26
- noto (notochord homeobox): (disrupted) noto<tk241/tk241> ZDB-PUB-970210-9
- pacsin3 (protein kinase C and casein kinase substrate in neurons 3): (process quality) WT + MO1-pacsin3 ZDB-PUB-091215-55
- tbxta (T-box transcription factor Ta): (disrupted) tbxta<tc41/tc41> ZDB-PUB-020708-6; (disrupted) tbxta<b160/b160> (AB) ZDB-PUB-970210-9; (disrupted) tbxta<tc41/tc41> ZDB-PUB-970210-9
- tll1 (tolloid-like 1): (disrupted) tll1<tc263a/tc263a> ZDB-PUB-110603-16; (disrupted) tll1<tc263a/+>; c161Tg ZDB-PUB-110603-16
